# Encephalitis

Organism: Homo sapiens
Source: Enrichr library PheWeb 2019
Set type: genes mapped to variants associated with a trait
Resource: http://pheweb.sph.umich.edu/

Genes (10):
- CDK5RAP3 (CDK5 regulatory subunit associated protein 3)
- BARHL2 (BarH like homeobox 2)
- SNTN (sentan, cilia apical structure protein)
- SKAP1 (src kinase associated phosphoprotein 1)
- PNPO (pyridoxamine 5'-phosphate oxidase)
- AKR7A2 (aldo-keto reductase family 7 member A2)
- CEP43 (centrosomal protein 43)
- HSF2 (heat shock transcription factor 2)
- SP6 (Sp6 transcription factor)
- SP2 (Sp2 transcription factor)
